# thoracic dorsal root ganglion TRPV1 neuron, peripheral nervous system

Organism: Homo sapiens
Source: Human Reference Atlas ASCT+B tables
Organ: peripheral nervous system
References: Chang (2018) http://dx.doi.org/10.1007/s12264-017-0132-3; Http://dx.doi.org/10.1007/s12264-017-0132-3; Rostock (2018) https://doi.org/10.1016/j.neuroscience.2017.11.047; https://doi.org/10.1016/j.neuroscience.2017.11.047; Li (2018) https://doi.org/10.1523/JNEUROSCI.0899-17.2017

Protein markers (1):
- TRPV1 (transient receptor potential cation channel subfamily V member 1)

Located in: Thoracic dorsal root ganglion
